# PD086193

Organism: Homo sapiens
Source: Probes & Drugs

Targets (79):
- KDR (kinase insert domain receptor): biochemical pActivity 5.2
- DYRK1A (dual specificity tyrosine phosphorylation regulated kinase 1A): biochemical pActivity 6.9
- TAOK1 (TAO kinase 1): biochemical pActivity 6.0
- CAMK2G (calcium/calmodulin dependent protein kinase II gamma): biochemical pActivity 6.0
- MET (MET proto-oncogene, receptor tyrosine kinase): biochemical pActivity 5.9
- MAP4K2 (mitogen-activated protein kinase kinase kinase kinase 2): biochemical pActivity 5.3
- CSNK1A1 (casein kinase 1 alpha 1): biochemical pActivity 5.7
- PKN2 (protein kinase N2): biochemical pActivity 7.5
- MELK (maternal embryonic leucine zipper kinase): biochemical pActivity 5.9
- CAMK2B (calcium/calmodulin dependent protein kinase II beta): biochemical pActivity 5.4
- MAPK12 (mitogen-activated protein kinase 12): biochemical pActivity 5.4
- CDC42BPA (CDC42 binding protein kinase alpha): biochemical pActivity 6.6
- CDK5 (cyclin dependent kinase 5): biochemical pActivity 5.7
- PRKCI (protein kinase C iota): biochemical pActivity 5.6
- IRAK1 (interleukin 1 receptor associated kinase 1): biochemical pActivity 6.8
- HIPK4 (homeodomain interacting protein kinase 4): biochemical pActivity 5.6
- AKT3 (AKT serine/threonine kinase 3): biochemical pActivity 5.2
- CSNK1G1 (casein kinase 1 gamma 1): biochemical pActivity 6.2
- FLT3 (fms related receptor tyrosine kinase 3): biochemical pActivity 6.5
- PRKACA (protein kinase cAMP-activated catalytic subunit alpha): biochemical pActivity 7.2
- PLK4 (polo like kinase 4): biochemical pActivity 5.6
- PRKG1 (protein kinase cGMP-dependent 1): biochemical pActivity 6.7
- PRKD3 (protein kinase D3): biochemical pActivity 7.7
- SGK2 (serum/glucocorticoid regulated kinase 2): biochemical pActivity 5.1
- CLK2 (CDC like kinase 2): biochemical pActivity 7.1
- FRK (fyn related Src family tyrosine kinase): biochemical pActivity 6.1
- ROCK1 (Rho associated coiled-coil containing protein kinase 1): biochemical pActivity 7.9
- AKT2 (AKT serine/threonine kinase 2): biochemical pActivity 5.7
- MAPK13 (mitogen-activated protein kinase 13): biochemical pActivity 5.6
- RPS6KB1 (ribosomal protein S6 kinase B1): biochemical pActivity 6.2
- PRKD2 (protein kinase D2): biochemical pActivity 7.1
- MAP4K4 (mitogen-activated protein kinase kinase kinase kinase 4): biochemical pActivity 6.1
- MARK2 (microtubule affinity regulating kinase 2): biochemical pActivity 5.7
- PLK3 (polo like kinase 3): biochemical pActivity 5.2
- NTRK3 (neurotrophic receptor tyrosine kinase 3): biochemical pActivity 6.5
- DYRK3 (dual specificity tyrosine phosphorylation regulated kinase 3): biochemical pActivity 7.4
- PRKCZ (protein kinase C zeta): biochemical pActivity 5.2
- PRKX (protein kinase cAMP-dependent X-linked catalytic subunit): biochemical pActivity 6.8
- CAPN1 (calpain 1): biochemical pActivity 6.26
- PRKG2 (protein kinase cGMP-dependent 2): biochemical pActivity 6.4
- CDC7 (cell division cycle 7): biochemical pActivity 6.2
- DAPK3 (death associated protein kinase 3): biochemical pActivity 6.4
- MKNK2 (MAPK interacting serine/threonine kinase 2): biochemical pActivity 5.2
- CSF1R (colony stimulating factor 1 receptor): biochemical pActivity 6.4
- LIMK1 (LIM domain kinase 1): biochemical pActivity 6.3
- ROCK2 (Rho associated coiled-coil containing protein kinase 2): biochemical pActivity 8.5
- SRPK1 (SRSF protein kinase 1): biochemical pActivity 5.1
- FGFR1 (fibroblast growth factor receptor 1): biochemical pActivity 5.4
- INSR (insulin receptor): biochemical pActivity 5.5
- LYN (LYN proto-oncogene, Src family tyrosine kinase): biochemical pActivity 5.8
- MAP4K5 (mitogen-activated protein kinase kinase kinase kinase 5): biochemical pActivity 5.6
- MINK1 (misshapen like kinase 1): biochemical pActivity 5.6
- CDK2 (cyclin dependent kinase 2): biochemical pActivity 6.6
- PIM1 (Pim-1 proto-oncogene, serine/threonine kinase): biochemical pActivity 5.3
- RPS6KA3 (ribosomal protein S6 kinase A3): biochemical pActivity 6.4
- CSNK1G3 (casein kinase 1 gamma 3): biochemical pActivity 5.6
- CSNK1D (casein kinase 1 delta): biochemical pActivity 6.4
- MARK3 (microtubule affinity regulating kinase 3): biochemical pActivity 5.9
- CDK1 (cyclin dependent kinase 1): biochemical pActivity 6.2
- PRKCG (protein kinase C gamma): biochemical pActivity 6.2
- CAMK2D (calcium/calmodulin dependent protein kinase II delta): biochemical pActivity 5.9
- CTSB (cathepsin B): biochemical pActivity 4.6
- CSNK1G2 (casein kinase 1 gamma 2): biochemical pActivity 6.5
- ROS1 (ROS proto-oncogene 1, receptor tyrosine kinase): biochemical pActivity 6.3
- GSK3B (glycogen synthase kinase 3 beta): biochemical pActivity 6.9
- GSK3A (glycogen synthase kinase 3 alpha): biochemical pActivity 6.9
- PRKCD (protein kinase C delta): biochemical pActivity 7.8
- RPS6KA5 (ribosomal protein S6 kinase A5): biochemical pActivity 6.7
- AKT1 (AKT serine/threonine kinase 1): biochemical pActivity 5.2
- IRAK4 (interleukin 1 receptor associated kinase 4): biochemical pActivity 6.1
- AURKB (aurora kinase B): biochemical pActivity 5.5
- SLK (STE20 like kinase): biochemical pActivity 5.4
- CLK4 (CDC like kinase 4): biochemical pActivity 7.7
- SYK (spleen associated tyrosine kinase): biochemical pActivity 5.8
- FLT4 (fms related receptor tyrosine kinase 4): biochemical pActivity 6.0
- EPHA2 (EPH receptor A2): biochemical pActivity 5.7
- CTSL (cathepsin L): biochemical pActivity 4.66
- STK3 (serine/threonine kinase 3): biochemical pActivity 5.7
- FER (FER tyrosine kinase): biochemical pActivity 5.8
